regulation of autophagosome size
Mus musculus, Gene Ontology annotations

Any process that modulates the size of the autophagosome.

Identifier: GO:0016243
Synonyms: regulation of autophagic vacuole size
Parent terms: is a regulation of cellular component size; is a autophagosome organization
Child terms with annotated genes: positive regulation of autophagosome size (1)
Aspect: biological process
Evidence codes: IBA biological aspect of ancestor; IEA electronic annotation; IMP mutant phenotype; ISO sequence orthology; ISS sequence or structural similarity

Genes annotated directly (3):
- Atp13a2 (ATPase type 13A2): involved in, IBA; ISO; IEA
- Cln3 (CLN3 lysosomal/endosomal transmembrane protein, battenin): involved in, IMP PMID:25878248
- Dnajc16 (DnaJ heat shock protein family (Hsp40) member C16): involved in, ISS; IEA; ISO

Further genes annotated to more specific terms (1):
- Elavl1 (ELAV like RNA binding protein 1)
